# anterior/posterior axis specification, embryo

Organism: Homo sapiens
Source: Harmonizome dataset GO Biological Process Annotations 2015
Set type: biological process

The specification of the anterior/posterior axis of the embryo by the products of genes expressed maternally and genes expressed in the zygote. (Gene Ontology, GO_0008595)

Genes (10):
CRIPTO FRS2 FZD5 HOXD8 NCKAP1 PCSK6 TBX3 TBXT TCF7L1 WNT5A

Link: http://amigo.geneontology.org/amigo/term/GO:0008595
